Transcription factor: ZNF646 (zinc finger protein 646)
Species: Homo sapiens
Database: ChEA3 tissue library, liver
Content: genes co-expressed with the factor in samples of this tissue

Co-expressed genes (300):
PKD1P6, PASK, ZNF213, ZNF142, TAOK2, TBC1D10B, ZNF282, ZNF48, ZC3H18, AXIN1, FBRS, FBXL19, RP11-958N24.1, CABIN1, SETD1A, PKD1P1, PLCB3, MAFG, RP11-1212A22.1, MIER2, RNF40, PHF2, TBKBP1, HCFC1, UBN1,
CENPO, ZC3H4, TNPO2, PRX, PRRC2A, ABHD16B, PRDM15, PIEZO1, HIF1AN, SMCR8, NUTM2G, TSSK4, BAP1, GTF2F1, SH3BP5L, SCAF1, WIZ, HDAC4, PCNX3, PROSER3, CTDP1, STK35, TNRC18, DIDO1, PIP5K1C,
GTF3C1, UNKL, GMEB2, CACTIN, ZNF335, SOCS7, ZBTB12, SBF1, U2AF2, DCAF15, SLC12A9, ZSCAN25, FBF1, POLR1A, TRIM28, MYO9B, EHMT1, MINAR1, FCHSD1, DOT1L, PKD1, RPTOR, MAVS, AMBRA1, POLR2A,
KDM3B, SPINDOC, MED24, CHD8, DCTN1, NBEAL2, ZNF668, HNRNPUL1, RBM12, KATNIP, SYNGAP1, SMARCA4, DMWD, ILF3, DGKZ, BORCS8-MEF2B, SMPD4, HMGXB3, MED15, CIC, TATDN2P2, XRCC3, TRRAP, ARID1A, CAPN15,
SRCAP, ZNF746, KSR1, MTCL2, VPS18, STRN4, ZNF865, WWP2, FHOD1, ATXN2L, ZNF81, CHD4, NELFB, RTEL1, IFT172, HNRNPUL2-BSCL2, PRR12, STK11IP, ANKRD52, RP11-927P21.7, OR51E1, BRD2, PPP1R3D, TET3, NACC1,
RAI1, LLGL1, MED12, ZNF687, MAU2, MAP3K10, NAT10, ANKRD13B, ANKRD34A, SMG6, LZTS2, SIPA1L3, INTS1, NUTM2B, JADE2, MED25, CREBBP, DLG5, GYS1, PGS1, FAM53B, MINK1, RAVER1, TRAF7, ABCC10,
PURG, PHIP, BAZ2A, MEX3D, GCN1, CPSF1, TMEM201, LDB1, ZNF526, GDPD5, PKN1, PPP1R37, PACS2, FHL3, DHX38, DDB1, GTPBP1, RTL10, PIAS4, DHX30, WASF2, RBM15B, PLAGL2, PLEKHM2, MEGF8,
TMEM184B, HERC2, INCENP, USP19, ACIN1, FBXO30, LIMK1, CEP250, TSC22D4, RABEP2, DHX8, TSC2, PLEKHM1, N4BP1, DHX37, RNF44, ZNF500, UTP20, GATAD2A, KMT5C, FOXK1, PTPDC1, EVI5L, KLHL17, DNAJC5,
BICRA, PHRF1, LSM14B, SUPT6H, MAP7D1, PCNT, ATXN1L, MYO19, ARHGEF18, APC2, EP300, USP22, RNF216, ALMS1, ZNF628, NPLOC4, DDX11, ZBTB22, ATXN7L3, UPF1, KMT2D, CAMKK1, ADAT3, TCF20, ZBTB17,
PLEKHM1P1, HDAC7, QRICH1, SART3, PNPLA6, GOLGA3, AGGF1P2, BUB1B, CSNK1G2, SUSD5, NF2, METTL13, BRD8, LTB4R2, UBXN7, PPP6R1, AGAP1, RTEL1-TNFRSF6B, ZBTB39, POLR3A, NSD2, RCC2, PLXNA1, RABL6, ATF6B,
ABC13-47488600E17.1, MTA2, ZNF609, CCNL2P1, GNA12, HUS1B, GJC2, ZFYVE26, RIMBP3, MARK2, NDOR1, DNMT1, WDR62, DPH7, ZBED4, IFT140, FAM193A, LIG3, KHSRP, BRF1, CTB-50L17.10, FKRP, SNRNP200, NRF1, RNF31,
NCDN, SEPTIN8, SBNO2, SH3GL1, AP2A1, MAP2K2, TRBV23-1, LARP1, ATN1, POLD1, SF3A2, SIN3B, BAG6, MACROH2A1, AGGF1P1, CBX1, PLCG1, DNM2, TAS2R40, ZNF777, XXBAC-B562F10.11, ANKRD11, RPL35AP31, SCRIB, PNMA8B
